# abnormal megakaryocyte progenitor cell morphology

Organism: Mus musculus (genes given as human orthologs)
Source: Harmonizome dataset MPO Gene-Phenotype Associations
Set type: phenotype
Association: gene-phenotype associations from phenotyping studies of knockout mice
Measurement: association by various assays depending on phenotype

any structural anomaly of the progenitor cells of the thrombocytic (platelet) line of cells (Mammalian Phenotype Ontology, MP_0002413)

Genes (252):
AGL, RAD50, ZFP36, GFI1B, SYTL1, ZC3H12A, CREBBP, LAIR1, SLC19A2, STX11, CRLF3, ADD1, PEDS1, ASXL1, S1PR4, TCIRG1, BAK1, SNAP47, DCC, PIK3CG, CTSG, HYAL2, MYH9, ST3GAL4, BUB1B,
HBA1, SNAI2, SERPINB2, ABRAXAS2, SUZ12, ORAI1, JAK2, FLI1, WDR37, SLC4A4, OSMR, ABCA1, MDM4, WTAP, SLC7A11, BLOC1S6, MYB, PTTG1, KISS1R, GHRHR, BLOC1S4, IKBKG, CLEC10A, LAMC3, RRM2B,
ANK1, PF4, LYST, MECOM, SYT1, DIDO1, PLEK, PSPH, PLD1, LIF, NLRP3, KIT, SIRT2, BAG1, EP300, CDKN1C, RASA3, MPL, SOS1, ANO6, TPMT, NCOA3, PHTF2, CDK6, SLC35D3,
FCER1G, HBZ, TET2, WAS, ACSL4, HPS1, FOXP3, SLX4, ARRB2, EGR1, MYSM1, NPM1, BNIP3L, DZANK1, CLK1, PIK3C2A, PROS1, BMAL1, IL2RG, ZNF182, NGFR, HPRT1, PROCR, AMPD1, NHP2,
FYB1, UNC13D, ATP4A, DKC1, AP3B1, XBP1, MLLT3, ERG, SOCS1, RUNX1, FLT3, HPS4, C1GALT1, USP18, JARID2, TWF1, PDGFB, HPS3, FES, ITGAL, FANCC, PSTPIP2, IL6ST, PRKAB1, TBXT,
ZNF385A, WDR1, CBL, SVIL, ANXA7, SH2B3, NQO2, PTGS2, SPRED2, MMP9, KMT2A, ESR2, AP3D1, MFAP2, TREML1, CBFA2T3, BCL2L11, FBXO11, PRF1, CHD2, WDTC1, LYN, THBS2, RAB27B, RANBP10,
ID1, LYL1, MPIG6B, RAB27A, NFE2, RB1, MAFG, VASP, NQO1, NBEAL2, RC3H1, SQSTM1, PIP5K1C, KMT2E, TWSG1, AIF1, LCN2, ITGA2B, ITGB2, JAK1, USP38, KXD1, HPS5, PRKDC, BLOC1S5,
BBS5, GIMAP1-GIMAP5, SLC38A10, CLEC1B, TUBB1, MED1, GATA2, OXR1, COL4A3, SLC4A1, ENTPD1, DTNBP1, DOCK7, ADAMTS13, PDLIM1, AP4E1, INCA1, TP53, TSPAN33, RPL27A, BACH2, GALC, NFE2L2, SLC25A21, GP1BA,
PDGFRB, SIRPA, IRF8, STEAP3, GP9, TTC7A, PITX3, CBFB, HBP1, GPR107, KPNA1, NDFIP2, APOE, INPP5D, FBXO7, PHF20, ASPM, SENP1, TOM1L2, SMAP1, THPO, LMO2, STIM1, SPSB2, RABGGTA,
SAMD9L, MTUS1, FUT7, GP1BB, PGM3, MEIS1, RTBDN, FGF2, GATA1, UNC93B1, PEX3, BCL2L1, ZFPM1, ZFP36L2, AHCYL1, CLIC1, NCOR2, ICAM2, CD47, ELMOD1, RHOF, VHL, ARID4A, METTL24, ABCG5,
FANCA, ENC1

Link: http://www.informatics.jax.org/searches/Phat.cgi?id=MP:0002413
